glycerophospholipase activity
Dictyostelium discoideum, Gene Ontology annotations

Catalysis of the hydrolysis of a glycerophospholipid.

Identifier: GO:0004620
Synonyms: glycerophospholipid hydrolase activity
Parent terms: is a phospholipase activity
Child terms with annotated genes: A2-type glycerophospholipase activity (9); C-type glycerophospholipase activity (1); D-type glycerophospholipase activity (10)
Aspect: molecular function
Evidence codes: IBA biological aspect of ancestor; IDA direct assay; IEA electronic annotation; ISS sequence or structural similarity

Genes annotated directly (1):
- plbA (phospholipase B): enables, IDA PMID:15193148; IEA

Genes annotated directly: enables, IEA; ISS (6):
plbB plbG plbD plbC plbE plbF

Genes annotated directly: enables, IBA (4):
- DDB_G0276935 (DDHD domain-containing protein)
- DDB_G0270566 (DDHD domain-containing protein)
- DDB_G0269584 (hypothetical protein)
- DDB_G0291694 (hypothetical protein)

Further genes annotated to more specific terms (20):
DDB_G0268346, DDB_G0271270, DDB_G0281695, DDB_G0283551, DDB_G0283553, DDB_G0283595, DDB_G0284155, DDB_G0290225, DDB_G0292110, DDB_G0292340, DDB_G0292858, DDB_G0293392, plaA, plc, pldA, pldB, pldC, pldG, pldY, pldZ
